# Basal transcription factors

Organism: Danio rerio
Source: FishEnrichr library KEGG 2019
Set type: genes taking part in a curated pathway

Genes (40):
taf4 gtf2f1 taf13 taf5 taf12 gtf2h2 gtf2h1 taf5l gtf2f2b ercc2 taf4l gtf2ird1 gtf2a2 gtf2a1 tbpl2 ercc3 taf10 tbp gtf2f2a taf6l taf8 gtf2a1l gtf2h3 gtf2e2 taf3
taf4b taf7 taf9 mnat1 taf6 ccnh taf2 gtf2b cdk7 gtf2h5 tbpl1 taf1 taf11 gtf2h4 gtf2e1
